Organism: Homo sapiens
Source: Enrichr library Rare Diseases AutoRIF Gene Lists
Set type: genes associated with a disease
Resource: https://amp.pharm.mssm.edu/geneshot/

Genes (158):
RAN, IL17C, CD226, IK, BCR, CD55, KY, PIGA, ACR, MAK, RHO, CYP7A1, CD19, FAS, CCR4, ICAM1, MAL, CD1D, ACE, CBLIF, IL21R, C4A, CD46, HLA-DRB1, CD5,
HCRT, C5, C3, POMC, DPT, CXCL12, AQP5, SERPING1, REN, GPI, C1S, TG, CASP3, C9, AFM, CD4, MME, SSB, MSN, RANBP2, IL2, CD14, CD38, POLE, PRKN,
AQP1, CCL17, AFP, CHIA, TPMT, TNFRSF1A, CCL5, IL2RA, VIP, C2, CXCL13, MUSK, MSC, CCL2, CD58, CD80, ITCH, HMGB1, C6, CCL11, C7, CST3, APOB, CCL19, SRI,
NAPB, TLR2, IL6, CRP, CXCL14, ABO, KIT, DPYSL5, SMS, PML, CTH, BTD, ITGA4, APC, SCD, ADM, HLA-DRA, AQP2, HLA-DQB1, MTR, CD24, SLC1A2, ICOS, BAD, PIP,
AQP4, APP, HLA-DQA1, KCNJ10, CD163, IFIH1, CD28, MMP2, OLIG2, MOG, AIF1, HP, CXCR5, CIC, GAN, ATM, MOS, IL5, NMS, CD52, CD68, CXCR3, CD27, IL21, INHA,
MARCO, CD59, MCC, TPO, CCR3, IL10, MOK, PTS, IL4, UBC, EFS, MAF, TNFSF13, AGA, FES, CXCL8, GFAP, S100B, CXCL10, MMP9, FCRL3, MARS1, MBP, PAM, CCL4,
FGF2, CD40, HLA-DRB3, HLA-DPB1, TNFSF13B, TNF, POR, LRP4

Gene list: Transverse myelitis
